Organism: Mus musculus (genes given as human orthologs)
Source: Harmonizome dataset MPO Gene-Phenotype Associations
Set type: phenotype
Association: gene-phenotype associations from phenotyping studies of knockout mice
Measurement: association by various assays depending on phenotype

Genes (5):
DLX2, EDNRA, ERBB3, NRG1, TBX1

Gene list: abnormal mandibular nerve morphology
any structural anomaly of the motor and sensory nerve subdivision of the trigeminal nerve that transmits sensory information from the auricle, the external acoustic meatus, tympanic membrane, temporal region, the cheek, the skin overlying the mandible, the anterior portion of the tongue, the floor of the mouth, lower teeth and gingiva and transmits motor information from the muscles of mastication, the mylohyoid muscle and digastric muscle and the muscles tensor tympani and tensor veli palatini (Mammalian Phenotype Ontology, MP_0009800)
Link: http://www.informatics.jax.org/searches/Phat.cgi?id=MP:0009800
